Organism: Homo sapiens
Source: Probes & Drugs

Targets (15):
- DRD2 (dopamine receptor D2): inhibitor
- DRD3 (dopamine receptor D3): inhibitor
- HDA106: biochemical pActivity 7.0
- HDAC1 (histone deacetylase 1): biochemical pActivity 6.97
- HDAC10 (histone deacetylase 10): biochemical pActivity 6.51; cellular pActivity 5.79
- HDAC11 (histone deacetylase 11): biochemical pActivity 6.51; cellular pActivity 5.79
- HDAC2 (histone deacetylase 2): biochemical pActivity 7.68
- HDAC3 (histone deacetylase 3): biochemical pActivity 8.37
- HDAC4 (histone deacetylase 4): biochemical pActivity 6.97
- HDAC5 (histone deacetylase 5): biochemical pActivity 6.97
- HDAC6 (histone deacetylase 6): biochemical pActivity 6.51; cellular pActivity 5.79
- HDAC7 (histone deacetylase 7): biochemical pActivity 6.97
- HDAC8 (histone deacetylase 8): biochemical pActivity 6.51; cellular pActivity 5.79
- HDAC9 (histone deacetylase 9): biochemical pActivity 6.51; cellular pActivity 5.79
- LTA4H (leukotriene A4 hydrolase): biochemical pActivity 6.34

Compound: M344
